KLF16 human tf ARCHS4 coexpression
Homo sapiens, Enrichr library ARCHS4 TFs Coexp

Set type: genes whose expression correlates most with the named gene across public RNA-seq samples
Resource: http://amp.pharm.mssm.edu/archs4

Genes (299):
FBXL19, NUCB1, PNPLA6, CSNK1G2, TYK2, TPD52L2, PTGES2, VPS37C, KMT2B, FBRSL1, RAVER1, INTS1, VARS1, DUS1L, RNF44, MEF2D, GANAB, PGAP6, MAP7D1, SDF4, LRCH4, RNPEPL1, PIP5K1C, NCLN, HSF1,
CIC, IMPDH1, BAX, SMARCD2, LRP10, NCOR2, NELFB, HDGF, PHC2, SLC2A4RG, RPL28, DDX54, PRR12, USF2, LMF2, CEBPB, PIEZO1, SPINDOC, ELK1, STXBP2, BAG6, EIF4G1, ARAP1, HNRNPUL2-BSCL2, TSC22D4,
GAK, BTBD2, TFE3, GIT1, TGFB1, DCAF15, LMNB2, EML3, SBNO2, CCAR2, ZDHHC5, WDR1, MBOAT7, CTDP1, REXO1, SENP3, TWF2, MED15, XAB2, ANAPC2, GAA, PBX2, DHX37, SZRD1, MARK2,
TRIM28, FZR1, ISY1-RAB43, DAZAP1, ZNF787, SF1, CHERP, FMNL1, STK11, ZDHHC8, SF3A2, SLC4A2, NOP9, ZMIZ2, CARM1, MINK1, MYBBP1A, PSMD3, RPS6KA4, TRABD, TRIM25, TLN1, GNAI2, USP19, TMEM259,
SEPTIN9, HIRA, FBXW5, WDTC1, CLPTM1, SPI1, DIAPH1, SLC16A3, PRRC2A, GTPBP6, PRPF19, CNOT3, NEURL4, WDR81, OGFR, DPP7, DGKQ, NDOR1, RAPGEF1, PCNX3, RPS6KA1, RAB43, UBTF, U2AF2, H1-10,
SH3BP5L, SETD1A, UBALD2, LASP1, PKN1, FBRS, MGAT4B, EMD, GRN, ABHD17A, STRN4, YKT6, CAPN15, AP1B1, SCAF1, AKT1, HDAC10, SRRT, TRMT61A, PPP1R9B, EIF3B, ARHGEF18, DENND4B, SHKBP1, GNB2,
DNAJC5, MYH9, SLC52A2, UPF1, DGKZ, RAB1B, RAB5C, ZC3H7B, PTBP1, APH1A, GSK3A, TBC1D9B, ZDHHC7, NACC1, INF2, ARHGAP4, TRAPPC14, TKT, SRF, BCL9L, CAPNS1, LAMP1, ATG2A, TRAF7, EFHD2,
SKI, LDB1, MAZ, PPP1R18, ANKRD52, BSG, ANXA11, GNB1, ZNF598, PACS1, IRF2BP1, ZYX, CAPN1, RARA, TAOK2, SMG5, TMEM250, FURIN, CLUH, ABCD1, GATAD2A, UBE2M, BOP1, RHOT2, KLHL17,
SYMPK, PPAN-P2RY11, HNRNPUL1, ULK1, SCYL1, ZNF777, SBF1, PITPNM1, CTDSP1, DVL1, ADAM15, TAP2, CORO1B, TCIRG1, TBC1D10B, CDC37, RAB35, FLII, GRK6, INPPL1, MTA2, PPP1R12C, DNM2, KHSRP, AXIN1,
CYBA, SCRIB, MYO9B, MAN2B1, IRAK1, CDC34, GMIP, GRINA, ARFGAP1, EDC4, CLASRP, ATXN7L3, CHTF8, PTPN23, ATP13A1, VASP, TOR4A, MAP3K11, CPSF1, AP5B1, EHBP1L1, MAFK, PXN, SART1, TCF3,
CTDNEP1, MAP2K2, CENPB, WIZ, ATXN2L, INO80E, PPP6R1, ZBTB7B, LRFN4, MBD3, AKT1S1, ZNF316, SH3BP1, CIZ1, CLCN7, MED25, DHX38, MOGS, SNRNP70, PTPA, SH3GL1, PPP1R14B, DHX34, ATAD3A, PCBP1,
KIAA2013, KLF13, MAPKAPK2, EEF2, GRK2, TSPAN17, POLRMT, ERF, TELO2, KDM5C, ARHGEF2, STK40, SLC27A4, RABL6, POM121, PLEKHM2, CSK, PRKCSH, MGAT1, SUPT6H, ZNF865, PES1, HNRNPL, CHMP4B
